Cranial neural crest cell, Skin
Homo sapiens, CellMarker 2.0

Cell Ontology: CL:0000008
Papers: Hair-bearing human skin generated entirely from pluripotent stem cells. Nature 2020 (PMID 32494013)
Tissue: Skin
Condition: normal

Marker genes (6):
- POSTN (periostin): experiment (PMID 32494013)
- TFAP2A (transcription factor AP-2 alpha): experiment (PMID 32494013)
- MPZ (myelin protein zero): experiment (PMID 32494013)
- SOX10 (SRY-box transcription factor 10): experiment (PMID 32494013)
- PLP1 (proteolipid protein 1): experiment (PMID 32494013)
- PAX3 (paired box 3): experiment (PMID 32494013)
